Organism: Drosophila melanogaster
Source: ChIP-Atlas target genes
Method: ChIP-seq peaks within 1 kb of the transcription start site, averaged over public experiments; at most 1,000 genes are listed

Genes ranked by mean peak score (133):
- ORY (Occludin-Related Y)
- ph-p (polyhomeotic proximal)
- SLC5A11 (Sodium/solute co-transporter-like 5A11)
- CG8419 (uncharacterized protein)
- CG9338 (uncharacterized protein)
- nop5 (nop5)
- mub (mushroom-body expressed)
- CAP (CAP)
- CG43711 (uncharacterized protein)
- rdog (red dog mine)
- rdx (roadkill)
- PCB (Pyruvate carboxylase)
- CrebA (Cyclic-AMP response element binding protein A)
- Shrm (Shroom)
- Pino (Pinocchio)
- mRpS10 (mitochondrial ribosomal protein S10)
- Art3 (Arginine methyltransferase 3)
- CG18135 (uncharacterized protein)
- melt (melted)
- CG7458 (uncharacterized protein)
- CREG (Cellular Repressor of E1A-stimulated Genes)
- Nagk (N-acetylglucosamine kinase)
- Mcad (Medium-chain acyl-CoA dehydrogenase)
- Ank2 (Ankyrin 2)
- Rgl (Ral guanine nucleotide dissociation stimulator-like)
- CG32115 (uncharacterized protein)
- msi (musashi)
- hid (head involution defective)
- CG9747 (uncharacterized protein)
- CG13893 (uncharacterized protein)
- l(3)neo38 (lethal (3) neo38)
- RhoGAP18B (Rho GTPase activating protein at 18B)
- Nt5b (5' nucleotidase B)
- wech (wech)
- cu (curled)
- Mur2B (Mucin related 2B)
- CG34316 (uncharacterized protein)
- Fbl6 (F-box and leucine-rich repeat protein 6)
- eIF5B (eukaryotic translation initiation factor 5B)
- armi (armitage)
- CG46463 (uncharacterized protein)
- Mnr (Membrane-bound Notch regulator)
- RhoGAP16F (Rho GTPase activating protein at 16F)
- CG7720 (uncharacterized protein)
- eIF4EHP (eukaryotic translation initiation factor 4E homologous protein)
- CG18428 (uncharacterized protein)
- shn (schnurri)
- milt (milton)
- ctrip (circadian trip)
- Snoo (Sno oncogene)
- CG43861 (uncharacterized protein)
- spi (spitz)
- pk (prickle)
- CG4297 (uncharacterized protein)
- Sec13 (Secretory 13)
- TAF1C-like (TATA box-binding protein-associated factor RNA polymerase I subunit C-like)
- MESK2 (Misexpression suppressor of KSR 2)
- dnc (dunce)
- CG4020 (uncharacterized protein)
- Hakai (hakai)
- CG5846 (uncharacterized protein)
- CG4658 (uncharacterized protein)
- prage (prage)
- Thor (thor)
- Mob2 (Mob2)
- CG7394 (uncharacterized protein)
- CG5151 (uncharacterized protein)
- Mbs (Myosin binding subunit)
- x16 (x16 splicing factor)
- Actn (alpha actinin)
- CG7289 (uncharacterized protein)
- CG15362 (uncharacterized protein)
- Trf2 (TATA box binding protein-related factor 2)
- Pits (Protein interacting with Ttk69 and Sin3A)
- HmgD (High mobility group protein D)
- Atet (ABC transporter expressed in trachea)
- yata (yata)
- ATPsyngamma (ATP synthase, gamma subunit)
- sdt (stardust)
- flip (flippy)
- TRAM (TRAM)
- stumps (stumps)
- scaf (scarface)
- Gyg (Glycogenin)
- CG44245 (uncharacterized protein)
- Fbw5 (F-box and WD repeat domain containing 5)
- CG9147 (uncharacterized protein)
- nord (nord)
- CG31809 (uncharacterized protein)
- ss (spineless)
- CkIIbeta (Casein kinase II beta subunit)
- babo (baboon)
- CG2100 (uncharacterized protein)
- CG1236 (uncharacterized protein)
- Treh (Trehalase)
- CG17698 (uncharacterized protein)
- CG10527 (uncharacterized protein)
- PyK (Pyruvate kinase)
- Dys (Dystrophin)
- CG44001 (uncharacterized protein)
- CG44000 (uncharacterized protein)
- CG33995 (uncharacterized protein)
- CG31650 (uncharacterized protein)
- CG18094 (uncharacterized protein)
- CG10194 (uncharacterized protein)
- ATPsynCF6 (ATP synthase, coupling factor 6)
- Tl (Toll)
- Dip-B (Dipeptidase B)
- CG12643 (uncharacterized protein)
- Sumo (Small ubiquitin like modifier)
- Src64B (Src oncogene at 64B)
- Pgk (Phosphoglycerate kinase)
- Bacc (Bacchus)
- mmy (mummy)
- kay (kayak)
- jigr1 (jing interacting gene regulatory 1)
- Cyp310a1 (Cytochrome P450 310a1)
- numb (numb)
- RpS28-like (Ribosomal protein S28-like)
- CG32547 (uncharacterized protein)
- Plc21C (Phospholipase C at 21C)
- Sema1a (Semaphorin 1a)
- MESR3 (Misexpression suppressor of ras 3)
- IFT46 (Intraflagellar transport 46)
- CG43058 (uncharacterized protein)
- sfl (sulfateless)
- Vps8 (Vacuolar protein sorting 8)
- Muc26B (Mucin 26B)
- Hipk (Homeodomain interacting protein kinase)
- CG6321 (uncharacterized protein)
- Blos2 (Biogenesis of lysosome-related organelles complex 1, subunit 2)
- Baldspot (baldspot)
- Ankle2 (Ankle2)

Factor: pan (pangolin)
